Organism: Homo sapiens
Source: DisGeNET, all sources
Class: Neoplastic Process

Score 0.3 or more (1):
- FLCN (folliculin)

Score below 0.1, mostly text-mined (33):
- KIT (KIT proto-oncogene, receptor tyrosine kinase)
- S100A1 (S100 calcium binding protein A1)
- CCND1 (cyclin D1)
- ANPEP (alanyl aminopeptidase, membrane)
- KLK3 (kallikrein related peptidase 3)
- CASP3 (caspase 3)
- CAV1 (caveolin 1)
- CDH16 (cadherin 16)
- DLG2 (discs large MAGUK scaffold protein 2)
- ENPEP (glutamyl aminopeptidase)
- ERBB4 (erb-b2 receptor tyrosine kinase 4)
- FOXI1 (forkhead box I1)
- CD82 (CD82 molecule)
- LEP (leptin)
- MST1R (macrophage stimulating 1 receptor)
- SLC26A4 (solute carrier family 26 member 4)
- PIK3CA (phosphatidylinositol-4,5-bisphosphate 3-kinase catalytic subunit alpha)
- PLAG1 (PLAG1 zinc finger)
- PROS1 (protein S)
- RNPEP (arginyl aminopeptidase)
- SAG (S-antigen visual arrestin)
- SDC1 (syndecan 1)
- SDHB (succinate dehydrogenase complex iron sulfur subunit B)
- SLC4A1 (solute carrier family 4 member 1 (Diego blood group))
- TP53 (tumor protein p53)
- VHL (von Hippel-Lindau tumor suppressor)
- VIM (vimentin)
- BAP1 (BRCA1 associated deubiquitinase 1)
- NPEPPS (aminopeptidase puromycin sensitive)
- AMACR (alpha-methylacyl-CoA racemase)
- PSAT1 (phosphoserine aminotransferase 1)
- PBRM1 (polybromo 1)
- EGLN2 (egl-9 family hypoxia inducible factor 2)

Disease: Oncocytoma, renal
UMLS: C0346255
